Transcription factor: NFE2L2 (NFE2 like bZIP transcription factor 2)
Species: Homo sapiens
Database: ChEA3 tissue library, fibroblast
Content: genes co-expressed with the factor in samples of this tissue

Co-expressed genes (300):
EIF5AP3, ATP6V0E1P1, OPN1MW, BANF1P1, SUGT1P2, AKIRIN2P1, RPSAP13, IFIT1P1, RP13-210D15.9, IL15RA, MEPE, NRG4, MLH3, DCAF10, MTCO2P19, ZNF717, ZNF706, LMBRD1, RP11-277I20.3, CRELD2, LHFPL6, SIRT4, CALML4, RPL23AP39, TRNT1,
AMZ2P1, RPL23AP32, AGKP1, RP11-314N13.10, LAPTM4A, STRAP, UQCRHP3, CARD16, DCST2, SCP2, RP11-397A15.4, KRT90P, RP3-365I19.2, ZFP69, ATP6AP2, GPANK1, CD9, MTND2P16, RAB1A, CTSA, TRIM45, ITM2B, FHL3, RBM4B, LGALS3,
ISCU, VEZF1, SH3BGRL, ITSN2, AVPI1, TFG, TCEAL9, SLC12A8, ATRAID, ANXA5, PIGT, HSPB8, MLYCD, RP1-73A14.1, EID1, SDCBP, TSPAN3, TMEM230, ASIC3, IGFBP6, E2F2, S100A10, MAPK10, IQCB1, FCGRT,
MPV17, FEZ1, UNC50, RASGRP4, SARAF, TMEM9B, PSMA1, LXN, SLC67A1, DEGS1, DCTN6, GLT8D1, SKP1, RIOK1, ANXA4, C1orf56, CTBS, KRT10, SNX3, MDH1B, NPIPA5, PHLDB3, RTL8C, LSM1, ERLEC1,
NEMP2, PSMB1, ITFG1, MTFR1L, CAPZA2, CST3, SRP14, GABARAPL2, ASAH1, LLNLR-285B5.1, RDH14, TPP1, NBDY, KCNMB3, RAB2A, GNG5, RRAGA, CH507-9B2.3, CD164, ZFAND5, RABAC1, ETFRF1, CCDC51, PLK2, LURAP1L,
TPST1, DDX1, ARPC5, PPP1R11, GLMP, OST4, OSTC, NUDT14, SH3BGRL3, SIX1, MROH8, ETHE1, PNMA1, RP11-70F11.2, CCDC73, ARF4, WARS1, HNRNPH2, C18orf32, MICU2, HMGB1P14, CTD-2021K4.1, DEPP1, GNAI1, LAMP2,
COMMD3, GPX4, DAZAP2, HEXB, HPS4, PROS1, VPS28, PRSS23, ZFYVE21, MPG, RAP1B, ATP6V1G1, ABHD14A, SLC38A6, RAB18, RFXANK, PRDX5, SBDS, TMEM59, APOBEC3C, REXO2, CCN2, LEPROT, CLU, TOX,
ARL13A, ARL2BP, RNASEK, SCCPDH, LY96, C5orf15, SERINC1, S100A11, EDEM2, RASSF2, HOXB6, CD59, GPR137B, ATP6V1H, IFITM3, WASHC3, PYURF, UBE2D1, PMP22, BET1, UBE2L6, ISOC1, MAP1LC3B, LGALS3BP, TMEM35B,
CDADC1, SERINC3, PRMT2, FKBP7, SHISA5, DAD1, CNBP, AK3, CHRM2, RTL8A, TIGAR, GHITM, PSMF1, WNT2, ARL6IP5, MTFR1, ACOT1, CHURC1, DECR1, SDHD, PSMD10, PPA2, NAA20, TSG101, F2R,
MTX2, AP3S1, VPS26A, LPAR1, TES, PPCS, HHEX, ACTR10, NAAA, ECH1, CAVIN3, KDELR3, HBP1, YWHAQ, TMEM179B, CSDC2, MGST1, ZFAND6, TMEM150A, LRRC17, RNF13, TMEM219, GORASP2, RPS15AP10, PSMB10,
TMEM205, HEXA, COMMD7, CAVIN2, RAB6A, YIF1B, SMIM35, TMEM14C, PFN2, TMEM35A, FNTA, TMCO1, S100A6, DAB1, LAMTOR5, SELENOF, DSTN, TMBIM4, C1S, PEX13, YIF1A, INPP5K, SMIM29, TRIM60, LYPD1,
RP11-391J13.1, GALNS, SLC35A1, NCSTN, NRBF2, SMPDL3A, TAF9, CCDC28B, ORAI3, PPP1R42, WDR45, TCEAL8, CTD-2613O8.1, NPIPB5, NICOL1, GTF2A2, RNASET2, TCN2, ECM1, KDM5A, EMC4, MYD88, ESD, UBE2Q2P1, STK17A
